Organism: Homo sapiens
Source: GTRD 20.06 (part 9 of 10)
Method: at least one ChIP-seq meta-cluster of the factor in the promoter, -1000 to +100 bp from the transcription start site

Bound genes, continued:
RN7SL32P, PIK3C2A, FBXO43, ZC3HAV1, SLAMF8, NLRP3, ABCC11, SEPTIN10, ENSG00000260702, DTX3L, MIR4764, PVALB, AC004946.1, AC105345.1, LOC124906712, TAS2R1, IL11RA, CRIP3, CNNM3, ELAVL1, MRPL57P6, B3GAT1, AL445430.2, ZNF362, MED12L,
TRAJ49, AP002807.1, ALOX12P2, PRKAB2, TJP1, TERB1, KIAA0319, ENSG00000282968, PSMC6, TMBIM1, RPA2, ENSG00000267662, LOC100132977, ENSG00000238287, NFXL1, PSENEN, ENSG00000145075, OR2AS2P, RASSF10, BBS4, CAGE1, RAB9B, GCM2, ZSCAN10, UNG,
PCED1A, MBTPS2, AC079328.2, ARID5B, AC110760.1, ALG13, HDAC9, RNU1-38P, MAP3K14, PELO, RN7SL823P, NINJ2, GRPEL2, ENSG00000260572, CYLD, MIGA1, CLDN1, CTBP1, VCPKMT, ZFP3-DT, RIPK2, RAD54B, CETN2, OCEL1, SNORD115-30,
ENSG00000279907, RCCD1, AL390243.1, S100A2, ENSG00000259140, AZI2, ARAP2, AK7, MIR4674, CABP7, SPATA32, CFAP69, MIR320A, ENSG00000280319, GNAZ, ZNF384, MISP3, SPATA2, ENSG00000259712, RNU6-1226P, ENSG00000267881, LINC00254, ENSG00000267581, TRAJ23, CCND1,
RRP1B, LOC729654, CCER2, LAPTM4B, ALPL, SLC35B2, ADSS1, C1QTNF5, ENSG00000263963, RNU6-1322P, ENSG00000235910, MAN1C1, TIGIT, ZFYVE27, SMG5, ENSG00000176857, NIBAN1, TAS2R39, UQCC3, FOXA3, BPTF, ENSG00000228285, GRAMD2A, NKX1-1, ENSG00000243675,
DNAJB13, ENSG00000225742, ENSG00000170647, PFKFB2, MIR596, UBAP2, SGTB, TPD52L2, MIR3678, LOC101927410, ATMIN, BDKRB2, SYNE1, LOC124902665, HP, ENSG00000257674, ENSG00000214812, RBMS3-AS3, MIR202HG, KCNH5, CIP2A, DLGAP1-AS5, ENSG00000266969, LAD1, AC003986.1,
CALCR, GPR179, CARD14, SNX12, DEFB131B, PYCARD, ENSG00000215905, CAV2-DT, CFAP95-DT, SYMPK, SNRNP70, ENSG00000240244, CHD6, RCVRN, ENSG00000181222, ENSG00000229228, NMT2, SRSF7, ENSG00000259799, LINC02401, CARS2, IGHD2-21, DIAPH2, MBTPS1, HSD17B2,
PLEKHA8P1, SRBD1, RIOX2, KMT2CP3, COMMD3, PTPRD, ENSG00000201628, BTG2-DT, CHCHD3, CDT1, AC087379.2, IGLV5-45, ENSG00000251523, KLHDC8A, LUZP1, DLEU2, FSTL1, SAA2-SAA4, ENSG00000243024, MTUS2, C3orf80, ACHE, RNU6-363P, ENSG00000188002, ENSG00000267737,
ASPG, SULT4A1, PVRIG, RAI14, SLC2A9, AL049870.3, MAPK8IP3, PTPN13, REP15, ENSG00000261431, E2F5, AC027277.1, PPATP1, MYL11, ENSG00000225746, CPPED1, SYBU, RN7SL564P, SPTLC3, ENSG00000122043, RNU6-1, STON1, PCDHGA11, ENSG00000272180, RNPEPL1,
NUP43, RPL29P1, ENSG00000227758, DNAJC17, TGFB1, LINC03235, PSMA2, ENSG00000274977, NR2F2, FAM174A-DT, ENSG00000230621, THEMIS2, GDF10, EEF1DP5, ENSG00000258653, PRDM1, AC079336.4, MED28-DT, CALHM2, AC026741.1, ENSG00000261727, DNAH6, ENSG00000255111, AL049796.1, PORCN,
IL6R-AS1, CTLA4, SLITRK5, SLC17A5, MSMP, ENSG00000257094, ENSG00000125514, LRATD1, ENSG00000255166, ENSG00000263237, TOMM22, DEFB115, ENSG00000259132, RNA5SP202, KATNAL1, SNX31, CUTALP, ADAMTS19, RPL36AL, LOC105374901, RAP1GAP2, ENSG00000267558, QTGAL, SAP30, GPR139,
AC016907.2, TAC1, VTRNA1-3, ZNF23, MIR4645, WDFY2, AGAP2, ZNF888, MACROH2A1, AC123595.2, RNA5SP301, PCGF1, AKT1, GPR137B, PTGES3L, TSLIG3C, TIPRL, ZNF26, PLK1, ISL1, TBC1D22A, LXN, NFIB-AS1, ENSG00000267113, C11orf71,
SSBP3P5, LINC02356, SLC25A28, ZNF282, ARK2C, PRR5-ARHGAP8, SPIB, PROCA1, RPS17P7, ENSG00000268116, IP6K1, SMURF1, ENSG00000228709, TRIM51JP, KIRREL3, ZNF135, RGS20, FAM149A, CAMK4, RPL6P19, ENSG00000271192, TNXB, DGKG, ENSG00000280440, IGHV3-25,
APCDD1, TNNI2, LOC102723701, THAP5, MAP3K21, EDNRB, IQCF3, CACTIN-AS1, RN7SL223P, ATP5PFP2, OVCA2, ENSG00000250568, CBX7, NDRG2, SNHG11, FTX, ZFX-AS1, AC087164.1, AC099518.6, USP49, LOC101928965, IGFN1, LINC00336, DNAL1, STPG4,
AC097381.3, ACACB, ENSG00000224309, LINC01586, ENSG00000255136, SLC31A2, MIR522, CCDC69, TRBV6-1, BMERB1, ENSG00000283142, ENSG00000206417, AL022323.2, SMUG1, GUSBP2, SACK1D, RASAL2-AS1, CCN1, TAX1BP1-AS1, RNASEH1, RACGAP1, GLIS2, AC005954.2, ENSG00000258446, NR2F1-AS1,
RPL31P29, CYP3A54P, CSF3R, PGAM1P6, OR10R3P, KAT8, TMEM151B, FLT1, MFF-DT, IFT74, UPK3B, AL392086.1, GANC, SLC5A3, KLF13, ENSG00000258036, DYRK1B, INGX, ENSG00000223495, MIR4279, KIF1B, JPH3, PALM3, ENSG00000235051, AC025580.3,
AL132657.2, PEX5L-AS2, KCNH7, ENSG00000253384, DPH6-DT, AC018685.2, PDE4DIPP6, PAG1, TRAPPC2L, DNAJB6, SRP9, ENSG00000259993, LOC101928516, ENSG00000227946, SLC71A3P, ENSG00000174680, ENSG00000274740, MORN2, RNF216, LOC401703, MIR8078, DOC2A, DOK7, SGIP1, TRAF3IP3,
CHCHD7, TLR5, PAF1, PHACTR2-AS1, CABP4, SETD3, LOC101928266, PSMD8, CDH3-AS1, TBC1D9, PCDH1, ENSG00000276530, NAA35, OR5T1, MAD2L1BP, RIMKLB, TPR, PNLIPRP1, REST, RN7SL293P, ACTN3, AC093512.1, ITM2A, SLC35B4, CDK5R1,
SAV1, B3GAT1-DT, KIAA1755, LOC110467523, C4orf17, AL732437.1, ENSG00000250432, MACC1, TOMM20L, MICOS10-DT, CD3E, AC136777.1, PIN1-DT, ENSG00000151327, AP001120.1, Z82249.1, NECTIN2, DHRS12, LDLRAD4, AC079305.1, STARD6, RNU1-6P, RPLP1, JAKMIP2, ENSG00000239614,
ENSG00000260219, ENSG00000267475, GML, ENSG00000105889, AC008760.2, MIR1243, NASP, TMEM219, PLA2R1, KCNJ12, AKR1B10, ENSG00000254010, PDE1A, ENSG00000256906, ZNF623, ENSG00000256424, SLC33A1, NAP1L2, WIF1, ENSG00000272459, ORC2, PTPRS, AC142472.1, AC079793.1, ADRA1D,
HK1, PPP4R1, LINC02863, LINC02188, MIR1-1, ZNF57, CCDC85C, Z97205.1, ENSG00000260860, EIF2D, NOTCH4, ENSG00000255900, MYOC, VWC2, MATN1-AS1, ENSG00000267557, WASHC3, MXRA8, NRIP3, AC040963.1, TBC1D26, PSMD2, TOB2, AL121985.1, CD8A,
LOC124905170, TRAV18, MYCBPAP, MIR609, LOC101927089, SREBF1, HSD52, AC023115.1, FSTL3, SIGLEC7, ENSG00000237350, C1QTNF7, ENSG00000250622, ENSG00000252888, AC009654.1, SCN11A, PHEX, SYT11, ZNF326, BFAR, DOCK3, ENSG00000267552, ENSG00000216307, RTL8C, NCR3,
RPL32P30, PKHD1L1, TSPYL2, LINC03043, ARHGAP17, ENSG00000279541, WNT9A, AC006450.2, RPRM, TBX1, INPP4B, LINC02908, IQCF5, PPOX, PTPN5, ST6GALNAC6, MSH6, MORN1, SGMS1, MEX3D, ENSG00000249960, TCEA3, ENSG00000260213, GABRA6, SERPINE2,
WBP2, ABCF3, GDPD1, SIVA1, POLR2M, MIR1302-3, FBXW5, LINC00426, LEPR, TOP2A, ENSG00000266929, ENSG00000225880, IQGAP2, ETV6, PGM5-AS1, HOXB2, BRWD1, ENSG00000283057, AC108693.2, RHCE, EHD4-AS1, RPL9, ENSG00000253421, ENSG00000219085, ENSG00000259577,
ACSBG2, DDX1, EXOC2, CEP290, AC007556.1, ENSG00000249360, SERHL, ENSG00000279324, OPTN, DDX17, CSMD1, ERCC2, TNIP2, ENSG00000242736, MIR6892, THBS4, MIR219A1, BDH1, ENSG00000258012, WDR45B, H2AJ, XYLB, H2AC17, CSTB, ATP8B2,
SPINK14, STXBP6, KIF11, JMY, HOXD1, COMMD10, IGHJ1P, EIF4G1, ENSG00000253919, WASHC5, TYMSP1, EP400, AC243830.2, RN7SL150P, PADI2, MTNR1A, ENSG00000276859, AC105275.1, LENEP, LOC124902769, TRMT112P5, AC138466.3, LRRC37A17P, AC004448.1, OPA1,
ACSL1, ALDOA, MRPS31P5, TMEM163, BBC3, PGM2, AC099508.1, LINC02724, CLMP, TRBV6-6, DUSP8, ZDHHC2, LRP10, DHCR7, SNTG2-AS1, KDM1B, DDX59-AS1, IGKV1D-37, ENSG00000261429, RRN3P4, ENSG00000270411, AC000403.1, LOC107986237, LCE1F, ENSG00000228293,
COL10A1, DEK, NDUFV2-AS1, RNU6-1099P, AFF3, DBNDD2, H6PD, FKBP4, ZSCAN26, ENSG00000261635, PHF8, AC010745.2, CD164, SMPD4BP, CFAP91, ENSG00000256827, ENSG00000223478, HUWE1, AL353801.3, TTI1, MED24, TREML2, ABHD18, CD80, ENSG00000272277,
SRGAP2C, DGUOK, NRN1, ENSG00000233891, TNPO1, PLAAT3, AIPL1, IQCB1, ENSG00000231802, PLLP, DRC2, HHATL, SLC25A1, ELF2, PRPF19, ENSG00000275328, TMEM67, ATAT1, BICDL2, SPRYD7, PIBF1, CCDC162P, RN7SL342P, USP6, AL691482.3,
TMEM82, FAH, HNRNPLL, ELAVL3, MRPS5, HIST1H3C, ENSG00000187695, HAPLN4, ENSG00000255270, NDST1, GNL2, LOC124907760, OR9A1P, ARSL, DDX20, LINC01387, NOL6, DTX2, AP003119.3, TMEM43, TBC1D24, MIR1225, PLPPR3, DLX2, KPLCE,
ALKBH6, MPP3, ZNF506, HOXD13, ENSG00000253242, CBX8, NAP1L4, IKZF5, ENSG00000241095, SLC19A3, UBQLN2, ZNF433-AS1, AL590787.1, IGLV3-16, RN7SL279P, TMEM134, MFSD6, ZNF285, SSTR5-AS1, MMP28, IL6ST, ABL2, STT3A-AS1, PPP4R2P3, MINAR1,
CCDC88C-DT, AL355802.3, AL357033.3, KDF1, TNIP3, ENSG00000250159, RN7SL535P, ACE, MIR3936HG, BLMH, ENSG00000249673, RNU7-190P, AC019254.1, AC097358.2, FRG1, NCK1, TBX3, AC103726.2, GAS6, ENSG00000236790, AC069213.1, AGPAT2, IL40, RNU6-1264P, ENSG00000279491,
WDR72, ENSG00000229836, TAB1, ENSG00000225422, PCLAF, AC090360.1, RIMS4, RNF166, ENSG00000227568, SDHBP1, CLBA1, TM6SF1, ENSG00000251461, HMGA1, ENSG00000227624, AP001429.1, DENND3, MIR5708, HCN2, TRAFD1, MIR585, HOXB8, ATP4A, IFT122, ATRAID,
KCNK17, GDF6, HMGN2, IGHD1-14, LOC345471, ERBB2, AC018648.1, ENSG00000278683, FOXK2, STK39, HENMT1, RORA, ENSG00000144785, ELFN2, CNBD1, LINC01044, OAS3, OSBP, RAD51AP2, SLC9A4, ANKRD30BL, AIG1P1, SOWAHCP5, MESP2, AC020980.1,
ENSG00000283285, ZNF346, HOOK2, ZNF793, ENSG00000266537, AL133240.1, H2AC20, SPHKAP, NCKAP1, PIP4K2B, WDR86-AS1, ENSG00000267140, ENSG00000232963, NME1-NME2, ENSG00000257723, AC018767.3, TOP3A, MTRF1, RTN1, GOLGA5, HSBP1, ENSG00000283352, MIR602, PPP1R14C, RN7SL521P,
HSD17B4, DDHD1, BCL2L1, ZNF219, SFI1, PKNOX2, AC087289.2, CCDC169-SOHLH2, CEP97, PDZRN4, LOC105372988, AL162582.1, ENSG00000250222, DUSP28, FANCD2, MACF1, CYP4F8, MIR1203, ZNF333, SNORD82, CAPN8, LINC02526, HAPSTR1, HFE, FCRL2,
AC009120.2, ENSG00000267852, CDON, PLA2G4D, LCNL1, ENSG00000231561, AL138995.1, NOVA1, SEPTIN2, ENSG00000260990, MIIP, ENSG00000270610, MED13, SCARNA13, RPRML, TFCP2, TNFRSF12A, ENSG00000159247, GOLGA2P1, PSMD13, CARHSP1-DT, LAPTM5, RNA5SP379, MIR8073, CTXND2,
MSRB2, HOXA-AS3, ENSG00000214826, AC087518.1, HSPE1-MOB4, DGKH, RIC8B, EAF2, AC104664.1, GTF2IP9, PHLDA1, AP003071.4, PHACTR3, CC2D1A, FTCDNL1, MCUR1, PTER, ID2, SPATC1L, POLR2D, ENSG00000262962, GJA3, PRDX4, GPC1-AS1, HDHD5-AS1,
CTU1, KLHL26, MAN2A1, CALML6, SLC6A6, YPEL5, MBD1, ZNF662, PPP1R42, L3MBTL4, TOX, DHRS4-AS1, TRIM40, FOLR1, ZNF790, PRDM16-DT, BRPF1, AC009305.1, LINC01668, CTRL, AC005394.1, ENSG00000238225, RPS15AP19, RPLP0P2, ENSG00000277809,
POLR2L, AC108727.1, PYY2, EFNA5, ENSG00000258539, ASB13, CACNA1A, GORAB-AS1, CHP1, EMC9, ENSG00000254555, RPH3AL, POLE, ADCY4, ENSG00000280128, P2RY11, SYT15, APOL1, LINC01234, ILRUN-AS1, CXCL5, NR4A3, DNAH3, PTCRA, FAM133A,
CISTR, ENSG00000239985, CCDC74B, SLC9A6, EMB, MCEMP1, USP7, BLOC1S3, PXDC1, SBNO1-AS1, PABIR1, RAPSN, NFKB2, AURKAIP1, RPL7AP77, SMAD4, AC020891.1, ANXA4, WDR33, CD63, PALM2AKAP2, MYOCD-AS1, SLC33A2, ENSG00000255091, NRXN1-DT,
DRG2, AC093074.1, GPKOW, ENSG00000224352, AC138466.1, NRCAM, LINC02352, MT-TM, MED16, ENSG00000234108, AC005759.1, EXD3, FAABTP, ENSG00000256100, KRT18P58, MTATP6P1, LAMP1, MAP6D1, RBM28, ZBBX, ITM2B, NRP1, LIPA, PALMD, MMP9,
ENSG00000228327, AP001107.2, AL022322.2, AC004803.1, AC016405.2, TSTD3, GAL, ENSG00000253954, SMG1, AJ006995.1, GLO1, LZTS2, ENSG00000277994, SLC30A3, AL133387.2, NECTIN4, DUSP23, ENSG00000279075, C8orf58, SLC16A12, ETS2, WDR47, ZBTB10, MAGI2, ENSG00000267110,
UBE3C, VSTM1, JARID2-AS1, INA, AC002347.1, EIF4H, RGL1, PLBD1-AS1, ENSG00000214265, TEKT2, MROH2B, GPS2P1, FOSB, LOC100421842, TRAF3IP2-AS1, RPS24, MTR, TPPP2, RNGTT, TTBK2, ZNF606-AS1, AP005432.2, USP13, LINC01134, TOX3,
LINC01353, OR10K1, CENATAC, SEPTIN7P13, TNC, LPAR2, ENSG00000225813, C22orf46P, SNAP47, ENSG00000259275, CABIN1, WASHC2A, MRPL18, ST7-OT4, RAB3D, TAF6L, ENSG00000230305, ENSG00000261793, LOC100128655, AC005786.2, MIR4521, ARMC9, ZKSCAN5, GFI1, AC092162.2,
MAGEL2, CHLSN, PRCP, TFEB, SRRD, RAE1, AC090739.1, ARL13B, ENSG00000259910, RAD9B, CCDC71, ZNF837, ENSG00000229324, TTC23L, ENSG00000271119, NHLH2, ENSG00000249494, ENSG00000234819, PIERCE1, ENSG00000250692, AC092667.1, KMO, CHM, CEBPZ, ANKH,
LINC01348, MCPH1, NBR1, RUSF1-DT, ENSG00000258957, RAD51AP1, SHISAL2B, COPA, LOC124900430, ENSG00000267334, ANKHD1-DT, ENSG00000260848, SRP72, ZNF184, AC013565.3, ZC3H12C, BNIP3L, AC091151.1, SNRPD3, GPA33, PDX1, TRIM37, LINC01126, CSRNP1, IVNS1ABP,
NOP53, MIR345, ENSG00000225870, DAGLA, AC073046.1, CCPG1, GPD1, RN7SL275P, CHRM3, PLIN2, MAP1LC3B2, JOSD1, SLC27A6, AC015853.1, BMP8B, ENSG00000258924, HOXB-AS4, IL1R1, ENSG00000259521, ENSG00000232897, ACE2-DT, ENSG00000239500, PCOLCE, RNVU1-2A, ADAD2-AS1,
REV3L, PHTF1, ENSG00000230313, ENSG00000237879, ENSG00000239899, RPE, SRPRA, TMEM190, ENSG00000255123, LOC400622, TNNT1, PMS2P3, VPS52, ENSG00000248050, CLRN1, BIVM-ERCC5, DIPK2A, XYLT1, ENSG00000256007, FAM53B, THUMPD3, SCAP, NAPEPLD, RPL17P16, SNORA24,
LINC00856, DIRC3, OR4K3, LRIG2-DT, GPR83, LOC400036, ENSG00000266120, KLK3, AC104350.1, LINC02112, SNHG3, OR6J1, TRBV14, THYN1, LINC01874, ZNF169, AL137026.1, SNUPN, USH2A, ZFYVE19, ME1, ENSG00000227397, FAM86B1, AL450344.3, HTATSF1,
GDAP2, LEPROTL1, C1orf210, MIR548H5, LINC02124, CTSA, TYRP1, CTH, FAM169A, PAFAH1B2P2, TRIM56, ENC1, RBP2, SPDYA, ENSG00000260233, NR2C2, ENSG00000270591, ZNF670-ZNF695, ATP6V0C, PPM1M, ENSG00000279877, AMDHD2, FRMD8, APOLD1, SPP1,
SPIN2B, AC017100.1, NFIA-AS2, ZNF730, TRIT1, OR6M1, RNF169, EIF4E1B, RNU6-1213P, LETR1, ENSG00000171714, AF131215.6, UBR2, VWCE, APH1B, ENSG00000213197, OSTM1-AS1, HAPLN2, GPRC5A, BSCL2, KRTAP10-3, R3HDM1, EEF1A1P22, MED9, ENSG00000263627,
PON3, AC021594.2, ENSG00000243507, AL590714.1, TDH, ENSG00000241098, ENSG00000232917, EBF1, PSMG4, AC025252.1, CSTF3-DT, ZBTB44, DGCR5-1, ENSG00000234323, ANKRD13C-DT, ENSG00000242017, ENSG00000273341, RPSAP70, ENSG00000261084, ENSG00000218073, ENSG00000269352, PCNA, ZNF460-AS1, CLEC11A, ATP7B,
ISY1, AC073257.2, MRPL13, RNU6-103P, ANKDD1B, OR9A4, PRSS3, MTMR6, SPEF2, SYTL4, LAMTOR5-AS1, DNAJA2-DT, DCSTAMP, AC091212.1, FNDC3B, INO80E, ENSG00000237517, TRIM64, PLEKHG4B, TRIB3, CMTM8, TMEM39B, ENSG00000244009, APCDD1L, PSMB1,
LINC00467, NCOA7, ENSG00000243730, XRRA1, ENSG00000260498, AC020656.2, PLXNC1, TPTE, FBXO39, SELENOP, STK17A, COA6, PATL2, TPD52, KPNB1-DT, TACR1, AC044840.1, SAMTOR, AC010547.2, TRBV4-1, FAM238A, ENSG00000243568, SLC39A6, HOXC10, AC022182.1,
PTPN23, PSMD11, SMPD4P1, BST1, ENSG00000251322, TWIST2, ACTN1-DT, SLC25A27, FAM174C, MIR365BHG, RRAD, AL159153.1, DUS3L, MAN2C1, AC005597.1, AKR1D1, LINC02709, ZFPM2, SIRPA, ENSG00000277444, TRIM32, ENSG00000276210, MAST4, ALDOB, CNTFR-AS1,
AC009432.1, ENSG00000266913, RPS8P6, BMP2K-DT, FAM151A, LOC107987282, PKN1, CHD5, NACA4P, RNU6-600P, FAM3D, LOC105375826, EYA4, AC135050.5, SLAMF7, TRIM10, SNCB, CHST10, USP9X, MIR193A, MAGEA12, CCAR1, ENSG00000267191, ZC3H3, ENSG00000279771,
RN7SKP136, HACD1, KCNK18, ZNF684, AC004771.3, NUP50-DT, ENSG00000232675, SLC20A2, TRAV11, AC005740.4, FO704657.1, PPRC1, ABHD14B, ANKRD52, TUBA1B, ENSG00000261514, CDC42EP4, COL6A2, SARDH, GASK1B, DNAI7, TENM4, TENT5B, ZNF878, LINC02013,
PLD5, MPND, CTNS, HEMK1, VEGFA, ANKRD28, EEF2, IGF2BP3, RNU6-940P, AC007218.1, AL357078.1, CASC2, ARPC4, CEL, RMST, ARF6, SH3GLB1, NOL8, TVP23B, AC092666.1, SZRD1, RARRES2P3, MIR3178, NPAP1, NPB,
ERCC5, ENSG00000242759, LRFN2, MLH1, LINC02593, SPRING1, AC211476.2, BTF3, RNF175, MIR574, HASPIN, RB1CC1, CAVIN4, AC009148.1, ENSG00000237251, ZNF454, MIR184, BAZ1B, LOC729254, MT1F, GTF3C2, NTM, ENSG00000164053, NRF1, AP001062.2,
TIAF1, DZANK1, THAP10, TRAC, ENSG00000231646, RPL3P13, PDIK1L, SET, TBXAS1, TPI1, CASC11, GEM, SPART, CMTM4, MROH8, FYB1, AL008723.1, COX10-DT, TIMM10B, AP4M1, SYCP2L, EGR1, ENSG00000263917, THUMPD3-AS1, TTC16,
TARS1, INSM2, AC087620.1, AC106895.1, ENSG00000231703, PTPRH, RCAN3, ZNF626, USP47, MUC4, CD177, SNORD23, AC048387.1, KIF4A, GLRX2, GPR137, ENSG00000269139, FAM81A, ENSG00000231715, LILRB1, ZC3H18, NACC2, AC102941.1, MIR6851, AKR1B1,
ZNF516-AS1, ARL16, ANGPT4, ENSG00000176912, MIR5011, ENSG00000226142, MIR4505, LY6K, CLN5, ZNF473, PARK7, RN7SL557P, LINC01812, RDXP1, GNAI1, MICA, RBCK1, HDAC11-AS1, PTBP2, PLPPR5-AS1, YWHAE, C1QL2, RNU6-1231P, ENSG00000226098, ENSG00000258665,
ST20-MTHFS, MMS19, MRPS22, CASP14, AL157813.1, FGD5-AS1, CDIN1, ENSG00000240790, DPP7, ESX1, HERPUD1, FOXN4, PPL, AGT, TNFRSF1B, AJAP1, COL9A2, OR52T1P, ENSG00000203804, ENSG00000267059, TRAF7, SFTPD, SMIM11P2, AL031848.2, DSCAM,
ENSG00000233937, VSNL1, NUDT3, RPL18A, ENSG00000227078, ENSG00000268163, AC126768.2, RNASEL, AC073367.1, MIR124-2HG, PFAS, CARHSP1, PRELID3A, NPAP1P6, COX18, ENSG00000230832, DNAJC11, PRLHR, ENSG00000279271, FAM227A, LINC02018, ENSG00000212978, H2BC26, SLC25A44, PLEKHB2,
FARSA, LOC124900175, ZPR1, COMMD3-BMI1, RN7SKP204, ENSG00000278945, AC037459.3, ARFGAP1, LARP4B, AC244453.2, TARDBP, RTN3, POU4F2, LSP1, ENSG00000280991, CILP, ZFP36L1, ENSG00000238279, ADGRD1, BRPF3, RRAGB, SPMIP7, ENSG00000264350, TBC1D22B, RNASEH1P1,
DEFB124, AC009061.1, PDIA5, PPIAP37, ENSG00000260584, LINC01782, ENSG00000256417, IL5, ENSG00000213697, EP400P1, RND1, ENSG00000219797, RN7SL741P, RPL10P6, ENSG00000261072, EDN1, LINC01664, COMT, ADGRV1, AC119800.1, CCNDBP1, RPL12P26, ZKSCAN2, ERMARD, ZSCAN18,
KRT87P, UCN3, ENSG00000258569, MIX23, ZNHIT1, LINC01011, DPY19L3, HPS1, FALEC, RPGRIP1L, AC013733.1, HMGN2P22, HLA-DPA1, SOAT1, ENSG00000262539, PRR27, STMN2, CR2, ENSG00000215720, LINC01145, RPL30, UBE2V2P4, MIR4522, PIEZO1P1, RN7SL393P,
Z99943.1, ENSG00000259687, MRPL22, RPL35AP, ADNP-AS1, GAS5, NUP205, CARNMT1, KCTD2, AC005609.5, TOP1MT, ENSG00000238290, PTRH2, DYNLT2B, ENSG00000275121, LINC02076, AC051619.8, EZH1, LINC02930, LIX1L-AS1, MGST2, MMRN1, FLRT3, RFPL4A, DOLK,
AC084082.1, RNU6-1132P, KRT18P54, TFAP2E-AS1, PEX26, ZNF142, DAAM2, ARMC1, PWP1, KTN1-AS1, LOC124901355, AL391069.3, CUX2, KTI12, RPSAP39, MBD3, ENSG00000251535, COX7B2, HIKESHI, CTDP1-DT, SCGB2B2, YJU2B, P2RY8, AL109811.4, SULT1B1,
STX7, HLA-DQB1, LBX1, ENSG00000260441, C8A, MRPS17, RNF38, KIAA1549L, GBA1LP, ZNF608, SUGT1P4-STRA6LP-CCDC180, PTPRG-AS1, ENSG00000223612, RNU6-713P, RNU6-28P, CD74, RAB1B, TMEM187, AL512347.1, SLC9B1, ENSG00000237947, ENSG00000279396, RNASE11, ATPSCKMT, PYY,
NKX2-1, LINC02130, DUSP11, KLF11, SLC25A18, ENSG00000218502, ENSG00000275693, AL445645.1, RAB23, TACO1, NETO1, ENSG00000273049, INSIG2, CLIP1, NRG4, CHEK1, FUCA1, ENSG00000254670, BMP7, PSMB4, SLC9A3, NUP35, GOLGA7, HAS1, NKIRAS1,
CEP104, ZFAND2A-DT, PRDM11, COL9A1, LINC03234, FLJ12825, ZNF540, EXOC6B, ENSG00000262147, PIPOX, MRGPRG-AS1, SHLD3, ENSG00000248503, ENSG00000267001, ENSG00000213568, ENPP3, SLC25A24, RPS20P33, TRIM29, AL139286.2, SEZ6L, UBAC2, LOC124902079, COL14A1, DNTTIP2,
NUP160, NIFK-AS1, CD101-AS1, LRRC7, ENSG00000283234, MROH1, CRYM, ISG15, ENSG00000279205, MIR3665, AC005229.4, CHRNB1, HSPB9, PAX9, ENY2, CES5A, MSX2, ALLC, ZNF133, ZRANB2-DT, ENSG00000231208, EPN2, PSMB5, OTUD6B-AS1, MRPS6,
PRRG1, ENSG00000279620, GALT, GARS1, CRTC1, ENSG00000271784, ENSG00000253125, C1orf56, EIF1, ANP32A, ENSG00000283402, BCKDK, TRAJ25, AIFM1, USP38, FAT1, ENSG00000254811, RPL32P4, FKRP, SNORA73A, LANCL2, ADAM8, ENSG00000215096, PRRC1, CLC,
DSTYK, ENSG00000251635, LOC105373346, ENSG00000231793, ZNF45, PPIF, ENSG00000182921, SLC7A9, AL583722.4, AL136376.1, NCOA1, ENSG00000279935, TLX1, FOXF1, AGPAT4, EIF2B4, ADGRE3, ENSG00000275130, AC233701.1, OARD1, AC091182.2, RN7SL497P, ENSG00000278708, TMEM229A, NECAP1,
AC012038.2, RN7SL778P, RNU6-1083P, BRF1, ZBTB37, ADAM10, USH1G, ENSG00000262587, ADAM7-AS2, RPAP2, EXOG, LINC02066, FAM221A, GREM1, DNALI1, IGHV7-34-1, TMT1A, RDH14, CLDN14-AS1, SINHCAF, LINC02275, ACSM4, DDX50, PHC1, UBE2D4,
MIR3671, AL008626.1, RNU5F-2P, ENSG00000226390, TMEM201, OR5G5P, ZNF264, DPY19L2P5, TM9SF2, RNU6-1236P, MEF2C-AS1, LRP3, SSBP3-AS1, KRTAP1-4, PLP1, UBE2E1, GJB4, ENSG00000248161, ENSG00000268148, ZNF382, IGLVI-63, C1RL-AS1, AC026124.2, FRAS1, DLEC1P1,
LOC101927993, AC079684.1, CASR, AK1, UCHL3, RN7SL692P, GAS6-DT, ZNF397, AC007907.1, LCDR, SPIN1, MAP7, GLUD1P2, FAF2, LINC02210, ENSG00000235829, PEX13, AC025154.1, LILRA6, AP2B1, ZFP1, KRTAP13-5P, KLK7, HOXC4, SBK1,
LRRC45, PLEKHS1, AL137078.1, IGKV1-13, FAM185A, ATP6V0B, AKAP8L, ESD, NDUFB3, MT-ND2, KAZALD1, ENSG00000275589, DALRD3, RPS20P6, C10orf90, PRDM15, PDE4B-AS1, ZNF318, PCBP3, LOC124903629, ENSG00000261776, LINC01102, SOX14, CRIP2, LINC02609,
RNU6-1179P, ZC3H4, AL158211.4, ACY3, ITGA1, ADGRF3, SPC24, SRPX, VRTN, SORCS2, PACRGL, ENSG00000266184, ARF3, AC013553.3, CRAMP1, TMEM121B, HCG22, SNHG18, COMTD1, AC005609.2, VCF1, SYDE1, MIR5195, DGUOK-AS1, MZT1,
NKX2-5, ESPN, LOC107985122, CCDC61, ENSG00000256594, MKRN3, CAPN14, SLC35D1, SYT4, LGALS4, SLBP, AL121759.2, PRKCD, PLAGL1, GALM, LINC01116, ENSG00000275527, GYG1, ZNF268, ITIH4, LOC107986208, PKNOX2-AS1, CENPC, LINC03093, AL078605.1,
ENSG00000259375, AL592494.2, ENSG00000230521, VHL, CHURC1, PSMD2P1, EVX1-AS, MYH10, CARD11, ZIC5, ING4, GABRG1, ZNF334, AC099329.1, TEKT3, SMR3B, ENSG00000237126, PLEKHG4, CCER1, MED29, LINC01574, ENSG00000279113, LYPD6B, KIF21A, B4GALT7,
ZNF460, PLD1, AC019257.2, SHROOM2, OR10AF1P, PPP1R13B, SMIM43, VSIG1, ZNF549, LOC100289230, ENSG00000230157, TRIM80P, ADSL, RPRD2, AC011466.3, DLGAP1-AS4, ENSG00000234627, ENSG00000253615, CPEB1, GLB1L, MAP1A, CRYBA2, KMT5AP2, LOC100420658, IGLV3-19,
HORMAD2-AS1, ACTG1P14, CYTL1, HIVEP3, LOC286083, ENSG00000239445, SPHK1, SCT, ENSG00000267661, OR4K5, IFNAR1, C1orf94, INKA2-AS1, MBTD1, HELB, UEVLD, ENO1, NCALD, ENSG00000226549, KICS2, RN7SL665P, ENSG00000239523, TTC9C, ENSG00000202216, TOLLIP-DT,
ENSG00000279017, KIAA1328, ENSG00000253105, LINC01600, CITED2, ENSG00000227036, ENSG00000235042, ENSG00000230216, KPNA2, ENSG00000184188, SEPTIN4-AS1, TTC41P, AC135048.2, TNPO3, TDO2, PABPC1L2B-AS1, ERRFI1, FOXE1, AC022916.1, ENSG00000236274, TAF4, TRBV9, CYB5R1, UQCRC2, ARPC5L,
ENSG00000233419, DACT1, ENSG00000267359, PDGFRA, NTNG2, IGHD3-16, GNG12, RFPL2, MIR4690, ENSG00000249540, PRPF18, GJA4, LOC124909446, AL592430.1, LINC01471, ENSG00000218582, SLC5A1, HRK, ENSG00000250114, PLPPR5, STK32B, AC087855.2, STK33, CLVS1, RNU6-1304P,
LOC100128210, ZNF774, MMEL1, DAPK2, VWDE, DISC1, ZSWIM7, KRT85, ENSG00000257390, FEV, BTG2, FAM241A, LOC124904965, TADA2A, PPP2R5A, RN7SL443P, ENSG00000274167, SLC7A8, LYN, STK16, MEX3B, RBX1, ENSG00000235218, TNS2, FAM99B,
RCN1, RHOD, LAMB4, C20orf204, UQCRFS1-DT, PRKAR1B, AGK-DT, ENSG00000261332, UVSSA, SOWAHC, ARSK, RN7SL589P, RPS15AP36, LINC02418, ENSG00000243491, ENTHD1, ENSG00000256514, RUMY2, LOC107985028, WDR35, ENSG00000269107, ENSG00000267725, B4GAT1-DT, ENSG00000273046, CYP26B1,
ADRA2B, ENSG00000259235, AL596244.1, ARL5AP3, CEP164, RPL17P35, CTTNBP2, AC004888.1, FAM167B, RNU6-158P, AL031432.3, ANKRD22, AC090457.1, ENSG00000243993, LINC02202, AL162171.1, SLC22A7, CEP83-DT, AC009119.2, GNG13, ENSG00000257275, FAM20B, AL121895.2, NAT16, DDX10,
ENSG00000257389, ENSG00000234614, ENSG00000223519, HCK, OTUD6B, AL356130.1, IGF2, TAF7L, ENSG00000241456, ENSG00000277498, GOLGA7B, HLA-C, SNORD46, AC010139.1, NSDHL, SPINK1, ENSG00000272789, ENSG00000173366, GRIN3A, HLX, PTPRA, EVA1C, SERPINB1, DNAJB5, SEPHS1,
SH3PXD2B, SPMIP8, CD8B2, PKHD1, PHETA1, CLOCK, PTGDR, DUT-AS1, IGLV3-9, TTYH1, ENSG00000234457, AC135178.4, PLEKHG5, ENSG00000226954, AC093799.1, ADTRP, EFNB1, ENSG00000224080, RBM23, AL355472.2, ENSG00000236021, RNF19B, PIK3IP1, CASP6, AC009403.2,
SLC30A8, PRKRA, STAG3L3, PTTG1, LOC101927609, PATL1, ANXA10, PTEN, MIR4458HG, FOXB1, FOXJ2, LINC00302, ZNF579, AC005899.6, ENSG00000213438, CFAP97D2, LINC00601, ENSG00000249406, DYRK1A, CFAP20, LGR4, MIR4696, LRRC78P, BRD1, TLE6,
SPAG8, IQSEC3P2, HOXA7, SUPT4H1, RNF170, ENSG00000259280, AL360181.2, OSBPL8, SAE1, SLC35E4, ENSG00000282922, AC009509.2, PSEN1, KIFC1, PLEKHA3, ENSG00000256407, BLTP3A, HEATR5A, EIF5A2, SP9, GSTP1, DCXR, RN7SL88P, H4C2, SYNGAP1,
ZNF543, ENSG00000248949, ENSG00000264340, CXCL2, ENSG00000251253, HOXC11, MIR6871, UQCRB, IER3, SLC35E2B, AL596202.1, AL049833.1, ENSG00000258010, PNLIPRP3, TGFBR2, AP1M2, SLC39A11, ENSG00000271576, ENSG00000274121, KAT7, ENSG00000237276, MUCL1, COL9A3, VEZT, ZNF526,
AC121757.1, EXOSC6, LSS, HOXB3, ENSG00000251838, AC109454.2, HCN1, SNRPA, RNU5F-4P, FERMT2, TRIOBP, RPS10P13, MPG, PIMREG, SLC19A4P, CYMP-AS1, KRT76, CNOT11, LINC01973, INMT, ENSG00000259753, ENSG00000232380, IGLV3-12, PML, DIS3L,
MCM9, MRPL38, MLLT10, SCAF11, AC098828.2, RFC5, AC020978.4, RPL21P19, ENSG00000243961, ERMAP, AC007375.3, TMCC1, AC015795.1, LINC02219, RNU6-1131P, ENSG00000279462, ENAH, MAML1, TRAJ46, RNU1-138P, ENSG00000227468, ENSG00000268083, MTRNR2L9, ENSG00000272894, TMEM271,
AL035425.2, MIR640, TMIE, AC110285.4, ENSG00000255666, ENSG00000242242, ENSG00000264093, TRPM3, LINC00898, ENSG00000272989, AC026620.1, NME4, PPEF1, ENSG00000258285, MRPL24, ENSG00000253899, AARS1, SPTBN1, OR7E2P, APLP2, ENSG00000259984, RN7SL668P, RNU6-246P, ITGB7, AC068389.2,
LOC105375614, ENSG00000250299, LINC02102, ECH1, DIRAS1, CD320, ENSG00000277748, RNA5SP77, GSAP, NID2, MIR4258, TMEM278, MIR17HG, NREPP1, AC068722.2, ANP32B, LOC102724511, SGO2, CP, KRT37, CRYGN, ISM1, LINC02800, CHIA, ENSG00000260148,
SPARC, NANS, ADAM18, RFC4, TPH1, RNMT, FPGS, SERPINA12, SREK1IP1, CPOX, AL354813.1, MCL1, FGFR3P3, SCARB1, PUM1, LCK, LOC100287539, FZD9, AL499627.2, UTP14A, ENSG00000238063, TSC1, ENSG00000270889, OR8B5P, RNF182,
SHB, RPL36AP14, NPBWR1, AC087301.1, PTP4A3, LINC02548, WDR18, ENSG00000254553, DUX4L27, HYKK, ALOX15, CYP4F22, PLPP6, NRM, RDH13, SOX5, KLHL36, KIAA1217, PDF, FUBP1, ALG8, AC022034.4, ENSG00000234962, C16orf95, ENSG00000254185,
ZNF787, PRR4, B3GNT7, EPHA5-AS1, BFSP2-AS1, TNN, MT-TS2, ENSG00000267239, LINC01270, DCAF16, UBXN7, RNA5SP304, TRBV20-1, KLHL34, ST8SIA5, LRRC30, MTND6P4, PAX2, RIOK1, UGCG, NR5A2, TMEM141, ENSG00000262304, AC015908.4, FXYD3,
AC126763.1, AC007879.3, CYP4F32P, AC090587.2, LINC02476, USP6NL, P2RX5, PGAM1, LOC100420403, AC062039.1, SMIM30, APOA1, CYB561, LOC101928796, LRRC27, SSH3, PROSER3, HSPA12A, ENSG00000232489, ADAT1, TFAP4, C19orf67, MIR7845, ENSG00000232480, ENSG00000253605,
ENSG00000225183, AL022313.4, BASP1, DESI2, ENSG00000269896, NOP9, Z85994.1, PPAN-P2RY11, DLC1, LYNX1, MUCL3, EMP1, ST7L, MFN1, ENSG00000272282, ENSG00000262633, BPIFA4P, RTL6, ENSG00000231625, MBP, SLC25A38, MICAL1, AL162258.2, SPATA1, RPL7AP8,
ING5, AC068790.7, GRPEL1, PLAGL2, SANBR, OIP5-AS1, DNAH14, GPR141, WNT4, MRPL27, ARID1A, LSM7, AC245014.3, OBI1-AS1, TGFBI, AXIN2, ARHGAP4, MIR129-2, MALSU1, ENSG00000253882, TSSC4, AC093249.2, BRD7, AC091564.2, COG1,
MOSPD1, RAMP2-AS1, NEK8, PAX1, PGLS, HOOK1, MYCBP, TCTA, KCNK4, SNAPC1, TBC1D4, CFB, MSI1, HTD2, PIGV, KLK13, ENSG00000213558, SH3BP5, AQP7B, SF3B4P1, AL136131.3, SMTNL2, ANLN, SASH1, SLC16A3,
AIG1, DLGAP2, ADIRF, ITGAM, KIRREL3-AS2, AL031274.1, TAS2R40, ZNF527, ITGA4, RHBDF1, USP53, B4GALT2, RN7SKP297, PIP4K2C, ENSG00000237612, AC006581.2, NDUFA13, CREBL2, RBM12, LINC01451, EAPP, RNA5SP100, SDF4, ENSG00000202344, ENSG00000243440,
LINC02236, STON2, ENSG00000221990, AL161729.4, ENSG00000279164, DBI, R3HCC1, ENSG00000229931, ZNF616, DAPK2-AS1, CLK2, IGLJ5, MYO7A, GPR50-AS1, PRPH2, GPR158-AS1, CHN1, AL008635.1, SNX25, H2BC8, TAOK1, ENSG00000249031, LDLRAD3, CIMIP2B, MCM7,
LOC101927551, PAX4, HEATR5B, ADAD2, TMEM108, TENT5C-DT, UPK2, TCF19, CHRNA3, PALLD, EPDR1, PPDPF, C10orf143, ENSG00000273908, ENSG00000256951, ENSG00000257582, SWI5, PLEKHH3, SIGLEC6, ZNF385B, ZIM2, SMIM1, ENSG00000272734, RAB6B, A4GALT,
SPSB4, PXMP2, PIAS2, MIR3657, FANCD2OS, LINC02054, CORO6, DDTP1, TAFA2, EVPL, TIGD6, ENSG00000265179, CHAF1B, FBXO46, CTU2, MIB1, ENSG00000234814, JOSD2, FMO5, VPS26A, TRCG1P, AP004609.1, SDR16C6P, GPAT3, ENSG00000243828,
GPT2, ENSG00000253808, AC093503.1, PPIAP49, ENSG00000231513, ABCC8, DNAH17, AL355140.1, RANBP2, ENSG00000270912, FASTKD3, LOC102724087, ENSG00000254198, KCNF1, AF131215.2, ENSG00000253133, MASP2, MIR4252, RNU4-64P, ENSG00000237940, ENSG00000265028, AC096677.2, EFCAB12, ENSG00000224486, ENSG00000269505

Factor: SUZ12 (SUZ12 polycomb repressive complex 2 subunit)
